Relations of Homo sapiens CFL1 in curated interaction databases, through Pathway Commons

CFL1 interacts with AAR2 (BioGRID) [PMID 28515276]; ABAT (BioGRID) [PMID 26344197]; ACAA1 (BioGRID) [PMID 31536960]; ACAA2 (BioGRID) [PMID 26344197, 31536960]; ACAT1 (BioGRID) [PMID 31536960]; ACE2 (BioGRID) [PMID 34709727]; ACO2 (BioGRID) [PMID 27684187]; ACOT1 (BioGRID) [PMID 31536960]; ACTA1 (BioGRID/HPRD) [PMID 11707283, 11950878, 21723825]; ACTA2 (BioGRID/HPRD) [PMID 11707283, 35271311]; ACTB (IntAct/BioGRID/HPRD) [PMID 16189514, 25416956, 29892012, 31515488, 32015554, 32296183 and 4 more]; ACTBL2 (IntAct/BioGRID) [PMID 28514442]; ACTC1 (IntAct/BioGRID/HPRD) [PMID 12207032, 30021884, 30890647, 33961781]; ACTG1 (IntAct/BioGRID/HPRD) [PMID 11950878, 16189514, 25416956, 32296183, 35271311]; ACTR2 (IntAct/BioGRID) [PMID 26496610]; AGR2 (BioGRID) [PMID 30575818]; AHCY (IntAct) [PMID 28877994]; AIMP2 (BioGRID) [PMID 35546148]; AK3 (BioGRID) [PMID 31536960]; AKR1A1 (BioGRID) [PMID 26344197]; ALDH4A1 (BioGRID) [PMID 26344197]; ALDH7A1 (BioGRID) [PMID 31536960]; ALDOA (BioGRID) [PMID 26344197]; ANKRD55 (BioGRID) [PMID 31620119]; ANLN (IntAct/BioGRID) [PMID 26496610, 31586073].
CFL1 interacts with APP (BioGRID) [PMID 21163940]; ARF4 (BioGRID) [PMID 26344197]; ARHGAP24 (BioGRID) [PMID 32203420]; ARHGAP31 (BioGRID) [PMID 32203420]; ARHGAP35 (IntAct/BioGRID) [PMID 32203420]; ARHGEF10L (BioGRID) [PMID 32203420]; ARHGEF18 (BioGRID) [PMID 32203420]; ARRB1 (IntAct/BioGRID) [PMID 17500066, 17620599]; ARRB2 (IntAct/BioGRID) [PMID 17500066, 17620599]; ATF1 (BioGRID) [PMID 25192599]; ATF2 (IntAct/BioGRID) [PMID 22304920]; ATP1A1 (HPRD) [PMID 11139403]; ATXN1 (IntAct/BioGRID/HPRD) [PMID 16713569, 32814053]; ATXN3 (BioGRID) [PMID 30455355]; BAP1 (BioGRID) [PMID 35446349]; BIRC3 (BioGRID) [PMID 30948266]; BMI1 (IntAct) [PMID 34316702]; BRD4 (BioGRID) [PMID 31239290]; BTF3 (BioGRID) [PMID 33644029]; CALCOCO2 (BioGRID) [PMID 33545068]; CALM1 (BioGRID) [PMID 35271311]; CALM2 (BioGRID) [PMID 35271311]; CALM3 (BioGRID) [PMID 35271311]; CAP1 (IntAct/BioGRID/HPRD) [PMID 11950878, 26186194, 28514442, 33961781, 35831314]; CAP2 (IntAct/BioGRID) [PMID 26186194, 28514442, 33961781, 35271311].
CFL1 interacts with CAPG (BioGRID) [PMID 26344197]; CAPZA2 (IntAct/BioGRID) [PMID 26496610]; CAPZB (BioGRID) [PMID 35271311]; CARS2 (BioGRID) [PMID 31536960]; CASP9 (IntAct/BioGRID) [PMID 31980649]; CAT (BioGRID) [PMID 26344197]; CCNF (BioGRID) [PMID 33729478, 36114006]; CD274 (BioGRID) [PMID 32941674]; CD81 (BioGRID) [PMID 23463506]; CDC73 (BioGRID) [PMID 27462432]; CDK2 (BioGRID) [PMID 21319273]; CDK9 (BioGRID) [PMID 26209609]; CFL2 (IntAct/BioGRID) [PMID 21516116, 25416956, 33961781]; CFTR (IntAct/BioGRID) [PMID 17110338, 29924966, 36012204]; CHMP4B (BioGRID) [PMID 31586073]; CHMP4C (BioGRID) [PMID 31586073]; CIT (BioGRID) [PMID 31586073]; CKS2 (BioGRID) [PMID 26344197]; CLCN5 (HPRD) [PMID 12904289]; COTL1 (BioGRID) [PMID 26344197]; COX17 (BioGRID) [PMID 26344197]; CRIP1 (BioGRID) [PMID 26344197]; CSRP1 (BioGRID) [PMID 26344197]; CTNNB1 (BioGRID) [PMID 27684187]; CTTN (IntAct/BioGRID) [PMID 28877994, 35271311].
CFL1 interacts with CUL1 (BioGRID) [PMID 35271311]; CUL3 (BioGRID) [PMID 35563538]; CUL7 (BioGRID) [PMID 24711643, 31343991]; CYLD (BioGRID) [PMID 27591049]; DAZAP1 (BioGRID) [PMID 26344197]; DBN1 (IntAct/BioGRID) [PMID 26496610]; DBNL (BioGRID) [PMID 26344197]; DCAF4L2 (BioGRID) [PMID 27158335]; DDRGK1 (BioGRID) [PMID 32807901]; DDX24 (BioGRID) [PMID 35864588]; DDX39B (BioGRID) [PMID 27684187]; DOT1L (BioGRID) [PMID 35850772]; DPP4 (BioGRID) [PMID 34709727]; DSTN (BioGRID) [PMID 33961781, 35831314]; DUT (BioGRID) [PMID 26344197]; DVL2 (BioGRID) [PMID 31340145]; DXO (IntAct/BioGRID) [PMID 30021884]; DYNLL1 (BioGRID) [PMID 26344197]; E2F1 (BIND) [PMID 12808131]; ECT2 (BioGRID) [PMID 22990118, 31586073]; EED (BioGRID) [PMID 24457600]; EEF1A1 (BioGRID) [PMID 35831314]; EFTUD2 (BioGRID) [PMID 28515276]; EGFR (IntAct/BioGRID) [PMID 20029029, 24658140, 31980649]; EGLN3 (BioGRID) [PMID 26972000].
CFL1 interacts with EIF3D (IntAct/BioGRID) [PMID 30021884]; EIF4B (BioGRID) [PMID 26344197]; EIF6 (BioGRID) [PMID 22863883]; EML4 (BioGRID) [PMID 35271311]; ENO1 (BioGRID) [PMID 26344197]; ERBB2 (IntAct/BioGRID) [PMID 31980649]; ERBB3 (IntAct/BioGRID) [PMID 31980649]; ERBB4 (IntAct/BioGRID) [PMID 24658140, 31980649]; ESR1 (IntAct/BioGRID) [PMID 25640309]; ESR2 (BioGRID) [PMID 29509190]; EZH2 (BioGRID) [PMID 36517590]; FAHD1 (BioGRID) [PMID 26344197]; FAHD2A (BioGRID) [PMID 31536960]; FANCD2 (BioGRID) [PMID 31180492]; FAS (BioGRID) [PMID 34917906]; FBXO25 (BioGRID) [PMID 20473970]; FBXO31 (BioGRID) [PMID 34839191]; FBXO32 (BioGRID) [PMID 35271311]; FBXO7 (BioGRID) [PMID 27503909]; FBXW7 (BioGRID) [PMID 33658012]; FGFR1 (IntAct/BioGRID) [PMID 31980649]; FIS1 (BioGRID) [PMID 31536960]; FLNA (IntAct/BioGRID) [PMID 26496610]; FN1 (IntAct/BioGRID) [PMID 19738201]; FOLR1 (BioGRID) [PMID 34185411].
CFL1 interacts with FOXO1 (BioGRID) [PMID 36964488]; FUS (BioGRID) [PMID 25192599]; FZR1 (BioGRID) [PMID 33306668]; G3BP1 (BioGRID) [PMID 26777405]; GABARAPL1 (IntAct) [PMID 20562859]; GAPDH (BioGRID) [PMID 26344197]; GOT2 (BioGRID) [PMID 31536960]; GPT (BioGRID) [PMID 26344197]; GPT2 (BioGRID) [PMID 26344197]; GRB2 (IntAct) [PMID 12577067]; GRK5 (BioGRID) [PMID 22952844]; H2AX (IntAct/BioGRID) [PMID 20000738]; HDAC6 (BioGRID) [PMID 35676659]; HDLBP (BioGRID) [PMID 36244648]; HECW2 (BioGRID) [PMID 24163370]; HEXIM1 (BioGRID) [PMID 29845934]; HNF4A (BIND) [PMID 14988562]; HNRNPA1 (BioGRID) [PMID 25324306]; HNRNPH1 (BioGRID) [PMID 35831314]; HSPA1A (BioGRID) [PMID 32687490]; HSPA1B (BioGRID) [PMID 32687490]; HSPA5 (BioGRID) [PMID 36042349]; HSPA7 (BioGRID) [PMID 32687490]; HSPA8 (BioGRID) [PMID 32687490]; HSPA9 (BioGRID) [PMID 26344197].
CFL1 interacts with HSPE1 (BioGRID) [PMID 26344197]; HSPH1 (BioGRID/HPRD) [PMID 14733918]; HUNK (IntAct/DIP) [PMID 20133759]; IGSF8 (BioGRID) [PMID 23463506]; IQGAP1 (IntAct/BioGRID) [PMID 26496610]; IRGM (IntAct/BioGRID) [PMID 30021884]; ISG15 (BioGRID) [PMID 16009940, 16815975]; ISOC2 (BioGRID) [PMID 31536960]; ITGA4 (BioGRID) [PMID 22623428]; JPT1 (BioGRID) [PMID 26344197]; JUN (IntAct) [PMID 25609649]; KCTD15 (BioGRID) [PMID 29665387]; KIF14 (BioGRID) [PMID 31586073]; KIF20A (BioGRID) [PMID 31586073]; KIF23 (BioGRID) [PMID 31586073]; KRT17 (BioGRID) [PMID 29859926]; KYNU (BioGRID) [PMID 26344197]; LARP7 (BioGRID) [PMID 29845934]; LDHA (BioGRID) [PMID 26344197]; LDHAL6A (BioGRID) [PMID 26344197]; LDHB (BioGRID) [PMID 26344197]; LIMA1 (IntAct/BioGRID) [PMID 26496610]; LIMK1 (IntAct/DIP/BioGRID/HPRD) [PMID 9655398, 10436159, 12963706, 15220930, 16278681, 17500066 and 7 more]; LIMK2 (BioGRID/HPRD) [PMID 9655398, 10436159, 23082153]; LMNA (BioGRID) [PMID 35271311].
CFL1 interacts with LRRK2 (IntAct/BioGRID) [PMID 31046837]; LYPLA2 (BioGRID) [PMID 26344197]; MAP1B (BioGRID) [PMID 35777956]; MAP1LC3A (IntAct) [PMID 20562859]; MAPK6 (IntAct/BioGRID) [PMID 21900206]; MAPK8IP2 (IntAct/BioGRID) [PMID 21900206]; MAPT (IntAct) [PMID 26269332, 35063084]; MBD5 (BioGRID) [PMID 36180891]; MBD6 (BioGRID) [PMID 36180891]; MCM2 (BioGRID) [PMID 25963833]; MCM5 (BioGRID) [PMID 25963833]; MDH2 (BioGRID) [PMID 26344197, 31536960]; MEPCE (BioGRID) [PMID 29845934]; METTL14 (IntAct/BioGRID) [PMID 29507755]; MTA2 (IntAct/BioGRID) [PMID 31980649]; MTAP (BioGRID) [PMID 22863883]; MYC (IntAct/BioGRID) [PMID 21150319, 29467282, 35013218, 36424410]; MYCBP (IntAct/BioGRID/HPRD) [PMID 16169070]; MYCBP2 (IntAct/BioGRID) [PMID 21653829]; MYCN (BioGRID) [PMID 35013218]; MYH9 (IntAct/BioGRID) [PMID 26496610]; MYO18A (IntAct/BioGRID) [PMID 26496610]; MYO19 (IntAct/BioGRID) [PMID 26496610]; MYO1C (IntAct/BioGRID) [PMID 26496610]; NAA40 (BioGRID) [PMID 33916271].
CFL1 interacts with NAPA (IntAct) [PMID 28877994]; NAPG (IntAct) [PMID 28877994]; NBR1 (BioGRID) [PMID 33545068]; NFKB1 (IntAct) [PMID 25609649]; NFX1 (BioGRID) [PMID 31059266]; NGB (BioGRID) [PMID 31405213]; NINL (BioGRID) [PMID 26485645]; NME1 (BioGRID) [PMID 26344197]; NME2 (BioGRID) [PMID 26344197]; NPM1 (BioGRID) [PMID 23402259]; NPRL2 (BioGRID) [PMID 27684187]; NR2C2 (BioGRID) [PMID 30463901]; NRK (HPRD) [PMID 12837278]; NTRK1 (BioGRID) [PMID 25921289]; NUDCD2 (BioGRID) [PMID 32665550]; NUP214 (BioGRID) [PMID 26344197]; OCRL (IntAct) [PMID 25107275]; ONECUT1 (BIND) [PMID 14988562]; OPTN (IntAct) [PMID 32814053]; PAN2 (BioGRID) [PMID 23398456]; PARK7 (BioGRID) [PMID 31536960]; PCBP1 (BioGRID) [PMID 26344197, 27684187]; PCDH7 (BioGRID) [PMID 36762613]; PEBP1 (BioGRID) [PMID 26344197]; PFN1 (BioGRID) [PMID 26344197].
CFL1 interacts with PHB1 (BioGRID) [PMID 27025967]; PHGDH (IntAct) [PMID 28877994]; PIH1D1 (BioGRID) [PMID 28515276]; PIN1 (BioGRID) [PMID 26344197]; PINK1 (BioGRID) [PMID 31300519]; PIR (BioGRID) [PMID 26344197]; PKM (BioGRID) [PMID 26344197]; PLD1 (IntAct/BioGRID) [PMID 17853892, 33784016]; PLD2 (IntAct) [PMID 17853892]; PLEKHA4 (BioGRID) [PMID 31091453]; PLEKHA7 (IntAct) [PMID 28877994]; PML (BioGRID) [PMID 35271311]; POLR1C (BioGRID) [PMID 22939629]; POT1 (IntAct/BioGRID) [PMID 21044950]; PPIA (BioGRID) [PMID 26344197, 31536960]; PPP1CB (IntAct/BioGRID) [PMID 26496610]; PPP2CA (IntAct/DIP) [PMID 20133759]; PRC1 (BioGRID) [PMID 31586073]; PRDX1 (BioGRID) [PMID 26344197, 31536960]; PRDX5 (BioGRID) [PMID 26344197, 31536960]; PRKAR1A (IntAct/BioGRID) [PMID 31980649]; PRKCZ (BioGRID) [PMID 23402259, 29491746]; PRKN (IntAct/BioGRID) [PMID 25959826, 32929329, 35256949, 35509820]; PRPF8 (BioGRID) [PMID 28515276]; PSEN1 (IntAct/BioGRID) [PMID 21163940].
CFL1 interacts with PTBP3 (IntAct) [PMID 22575643]; PTEN (BioGRID) [PMID 26561776]; PTGR1 (BioGRID) [PMID 26344197]; PTPRR (IntAct/BioGRID) [PMID 31980649]; PUDP (BioGRID) [PMID 26344197]; RAB10 (BioGRID) [PMID 26344197]; RAB7A (IntAct/BioGRID) [PMID 26496610]; RAD21 (BioGRID) [PMID 22145905]; RAF1 (BioGRID) [PMID 36244648]; RARA (BioGRID) [PMID 23402259]; RASIP1 (IntAct/BioGRID) [PMID 30021884]; RBM39 (BioGRID) [PMID 28302793]; RECQL4 (BioGRID) [PMID 29229926]; RHOG (IntAct) [PMID 33513601]; RIGI (BioGRID) [PMID 32513696]; RNF113A (BioGRID) [PMID 35819319]; ROCK1 (BioGRID) [PMID 10436159]; RPN1 (IntAct) [PMID 28877994]; RPRD1B (IntAct) [PMID 28877994]; RPS27A (BioGRID) [PMID 22939629]; RPS6KA1 (IntAct/BioGRID) [PMID 21900206]; RPS6KB2 (BioGRID) [PMID 25324306]; RPSA (IntAct) [PMID 28877994]; RRBP1 (IntAct) [PMID 28877994]; RRP1B (IntAct) [PMID 20926688].
CFL1 interacts with RSPRY1 (IntAct) [PMID 28877994]; RTN4 (BioGRID) [PMID 26344197]; RUFY1 (BioGRID) [PMID 36282215]; SAFB (IntAct) [PMID 28877994]; SDC4 (IntAct) [PMID 28877994]; SEC13 (IntAct) [PMID 28877994]; SEC23A (IntAct) [PMID 28877994]; SEC23B (IntAct) [PMID 28877994]; SEC24C (IntAct) [PMID 28877994]; SEH1L (IntAct) [PMID 28877994]; SEMA7A (IntAct) [PMID 28877994]; SEPHS1 (IntAct) [PMID 28877994]; SEPTIN2 (IntAct) [PMID 28877994]; SEPTIN7 (IntAct) [PMID 28877994]; SERPINH1 (IntAct/BioGRID) [PMID 26344197, 28877994, 35831314]; SET (IntAct) [PMID 28877994]; SETD1A (IntAct) [PMID 28877994]; SF1 (IntAct) [PMID 28877994]; SFPQ (IntAct) [PMID 28877994]; SGF29 (IntAct) [PMID 28877994]; SGTA (IntAct) [PMID 28877994]; SH3BGRL (IntAct/BioGRID) [PMID 31980649]; SH3GL1 (IntAct) [PMID 28877994]; SH3KBP1 (IntAct) [PMID 28877994]; SHKBP1 (IntAct) [PMID 28877994].
CFL1 interacts with SIPA1L3 (IntAct) [PMID 28877994]; SLBP (IntAct) [PMID 28877994]; SLC2A4 (HPRD) [PMID 16396496]; SMN1 (IntAct) [PMID 28877994]; SMN2 (IntAct) [PMID 28877994]; SMTN (IntAct) [PMID 28877994]; SMURF1 (BioGRID) [PMID 23184937]; SNRNP70 (IntAct) [PMID 28877994]; SNRPA (BioGRID) [PMID 34133714]; SNW1 (IntAct) [PMID 28877994]; SNX9 (IntAct) [PMID 28877994]; SOD1 (BioGRID) [PMID 26344197]; SOD2 (BioGRID) [PMID 31536960]; SORBS1 (IntAct) [PMID 28877994]; SORBS2 (IntAct) [PMID 28877994]; SOX2 (BioGRID) [PMID 21280222]; SPINT1 (IntAct) [PMID 28877994]; SPRTN (BioGRID) [PMID 33567341]; SPTAN1 (IntAct) [PMID 28877994]; SPTBN1 (IntAct) [PMID 28877994]; SQSTM1 (IntAct) [PMID 28877994]; SRC (IntAct/BioGRID) [PMID 19802004, 28877994]; SRRM2 (IntAct) [PMID 28877994]; SRRT (IntAct) [PMID 28877994]; SRXN1 (BioGRID) [PMID 26344197].
CFL1 interacts with SSH1 (BIND/IntAct/BioGRID/HPRD) [PMID 11832213, 15660133, 21525957, 25100728, 32015554]; SSH2 (HPRD) [PMID 11832213]; SSH3 (HPRD) [PMID 11832213]; SSR1 (IntAct) [PMID 28877994]; SSX1 (IntAct/BioGRID) [PMID 30021884]; STOML2 (IntAct) [PMID 28877994]; STON2 (IntAct) [PMID 28877994]; STYX (BioGRID) [PMID 27432908]; SUGT1 (BioGRID) [PMID 22863883]; SYDE2 (BioGRID) [PMID 32203420]; SYNPO (IntAct/BioGRID) [PMID 26496610]; TAB1 (IntAct/BioGRID) [PMID 21900206]; TAF1 (BIND) [PMID 12808131]; TAGLN (IntAct/BioGRID) [PMID 17353931]; TAGLN2 (BioGRID) [PMID 26344197]; TANGO2 (BioGRID) [PMID 26344197]; TERF1 (IntAct/BioGRID) [PMID 21044950]; TES (BioGRID) [PMID 28378594]; TESK1 (HPRD) [PMID 9655398]; TESK2 (HPRD) [PMID 9655398]; TFCP2 (BioGRID) [PMID 31501420]; TKT (BioGRID) [PMID 26344197]; TMEM106B (BioGRID) [PMID 33545068]; TMPO (BioGRID) [PMID 28902428]; TNFAIP8L1 (BioGRID) [PMID 35152003].
CFL1 interacts with TNIP2 (BioGRID) [PMID 27609421]; TOP3B (BioGRID) [PMID 35748872]; TPH1 (IntAct/BioGRID) [PMID 30021884]; TPI1 (BioGRID/HPRD) [PMID 12359716]; TRAP1 (BioGRID) [PMID 26344197]; TRIM15 (BioGRID) [PMID 25450970]; TRIM25 (IntAct) [PMID 22810585]; TRIM31 (BioGRID) [PMID 34650049]; TRIM37 (BioGRID) [PMID 33194618]; TRIM67 (BioGRID) [PMID 36215168]; TSGA10IP (IntAct/BioGRID) [PMID 30021884]; TWF1 (BioGRID) [PMID 35271311]; TXNDC17 (BioGRID) [PMID 14607843]; U2AF2 (BioGRID) [PMID 26641092]; UBA52 (BioGRID) [PMID 22939629]; UBB (BioGRID) [PMID 22939629]; UBC (BioGRID) [PMID 22939629]; UBE2L6 (BioGRID) [PMID 27684187]; UBE2M (BioGRID) [PMID 28581483, 32015554]; UBE2O (BioGRID) [PMID 36273042]; UCHL5 (BioGRID) [PMID 21800051]; UFD1 (BioGRID) [PMID 26344197]; UFL1 (BioGRID) [PMID 32807901]; UFM1 (BioGRID) [PMID 26344197]; USP11 (BioGRID) [PMID 36490346].
CFL1 interacts with USP14 (BioGRID) [PMID 30425250]; USP45 (IntAct/BioGRID) [PMID 30021884]; VAV1 (IntAct/BioGRID) [PMID 32203420]; VCAM1 (IntAct/BioGRID) [PMID 19738201, 22623428]; VCP (BioGRID) [PMID 35562734]; VIRMA (BioGRID) [PMID 29507755]; VRK3 (BioGRID) [PMID 28927264]; WDR1 (BioGRID/HPRD) [PMID 10366597, 26344197]; WDR5 (BioGRID) [PMID 33022573]; WWP2 (BioGRID) [PMID 25071155, 31048545]; YAP1 (BioGRID) [PMID 27684187, 31501420]; YWHAG (IntAct/HPRD) [PMID 15598710]; YWHAQ (BioGRID) [PMID 15161933]; YWHAZ (IntAct/HPRD) [PMID 12361576, 15161933]; ZBTB18 (IntAct) [PMID 35800763]; ZBTB33 (BioGRID) [PMID 35271311]; ZC3H18 (BioGRID) [PMID 29298432]; ZFP36L2 (BioGRID) [PMID 29449217]; ZRANB1 (BioGRID) [PMID 35944360].
CFL1 is in a complex with ACTB (CORUM) [PMID 11950878]; CAP1 (CORUM) [PMID 11950878].